Gene set: positive regulation of transcription elongation from RNA polymerase I promoter (GO:2001209)
Species: Saccharomyces cerevisiae
Database: YeastEnrichr library GO Biological Process 2018
Set type: genes annotated to a Gene Ontology biological process

Genes (9):
- CTR9 (Ctr9p)
- HPR1 (Hpr1p)
- SPT5 (transcription elongation factor SPT5)
- RTF1 (RNA polymerase-associated protein)
- PAF1 (Paf1p)
- THO2 (Tho2p)
- SPT4 (transcription elongation factor SPT4)
- LEO1 (Paf1-complex subunit LEO1)
- CDC73 (Cdc73p)
